# Tmem170b

Organism: Mus musculus
Source: miEAA, miRTarBase mature

microRNAs (10):
mmu-miR-466p-5p, mmu-miR-1198-5p, mmu-miR-466a-5p, mmu-miR-377-3p, mmu-miR-466e-5p, mmu-miR-703, mmu-miR-1187, mmu-miR-201-5p, mmu-miR-511-3p, mmu-miR-3470a
